muscle organ development (GO:0007517)
Caenorhabditis elegans, WormEnrichr library GO Biological Process GeneRIF

Set type: genes linked to the term through PubMed papers that mention both

Genes (19):
bed-3, ccm-3, endu-2, gck-1, glh-1, glp-1, hlh-1, hsp-12.2, hsp-90, mom-2, nfm-1, nid-1, pgl-1, smn-1, ufd-2, unc-119, unc-45, unc-52, vpr-1
